# Central apnea

Organism: Homo sapiens
Source: Human Phenotype Ontology gene annotations

Apnea resulting from depression of the respiratory centers in the medulla oblongata. There is a lack of respiratory effort rather than obstruction of airflow.

Genes with this phenotype in their diseases (45):
- FGFR1 (fibroblast growth factor receptor 1): Semilobar holoprosencephaly (ORPHA:220386, frequent); Lobar holoprosencephaly (ORPHA:93924, occasional)
- CISD2 (CDGSH iron sulfur domain 2): Wolfram syndrome (ORPHA:3463, occasional)
- RNU4-2 (RNA, U4 small nuclear 2): neurodevelopmental disorder with hypotonia, brain anomalies, distinctive facies, and absent language (OMIM:620851, 1/1)
- STIL (STIL centriolar assembly protein): Semilobar holoprosencephaly (ORPHA:220386, frequent); Midline interhemispheric variant of holoprosencephaly (ORPHA:93926, frequent); Lobar holoprosencephaly (ORPHA:93924, occasional); 1 more
- NDN (necdin, MAGE family member): Prader-Willi syndrome due to paternal deletion of 15q11q13 type 2 (ORPHA:177904, occasional); Prader-Willi syndrome due to paternal deletion of 15q11q13 type 1 (ORPHA:177901, occasional); Prader-Willi syndrome due to maternal uniparental disomy of chromosome 15 (ORPHA:98754, occasional)
- CRIPTO (cripto, EGF-CFC family member): Semilobar holoprosencephaly (ORPHA:220386, frequent); Midline interhemispheric variant of holoprosencephaly (ORPHA:93926, frequent); Lobar holoprosencephaly (ORPHA:93924, occasional); 1 more
- ZIC2 (Zic family zinc finger 2): Semilobar holoprosencephaly (ORPHA:220386, frequent); Midline interhemispheric variant of holoprosencephaly (ORPHA:93926, frequent); Lobar holoprosencephaly (ORPHA:93924, occasional); 1 more
- FGFR3 (fibroblast growth factor receptor 3): severe achondroplasia-developmental delay-acanthosis nigricans syndrome (OMIM:616482, 1/3)
- CEP290 (centrosomal protein 290): Joubert syndrome 5 (OMIM:610188)
- TMEM216 (transmembrane protein 216): Joubert syndrome 2 (OMIM:608091)
- NODAL (nodal growth differentiation factor): Semilobar holoprosencephaly (ORPHA:220386, frequent); Midline interhemispheric variant of holoprosencephaly (ORPHA:93926, frequent); Lobar holoprosencephaly (ORPHA:93924, occasional); 1 more
- INPP5E (inositol polyphosphate-5-phosphatase E): Joubert syndrome 1 (OMIM:213300)
- DLL1 (delta like canonical Notch ligand 1): Semilobar holoprosencephaly (ORPHA:220386, frequent); Midline interhemispheric variant of holoprosencephaly (ORPHA:93926, frequent); Lobar holoprosencephaly (ORPHA:93924, occasional); 1 more
- STAG2 (STAG2 cohesin complex component): Semilobar holoprosencephaly (ORPHA:220386, frequent); Alobar holoprosencephaly (ORPHA:93925, frequent)
- AHI1 (Abelson helper integration site 1): Joubert syndrome 3 (OMIM:608629)
- SHH (sonic hedgehog signaling molecule): Semilobar holoprosencephaly (ORPHA:220386, frequent); Midline interhemispheric variant of holoprosencephaly (ORPHA:93926, frequent); Lobar holoprosencephaly (ORPHA:93924, occasional); 1 more
- SLC2A1 (solute carrier family 2 member 1): Classic glucose transporter type 1 deficiency syndrome (ORPHA:71277, occasional)
- CDON (cell adhesion associated, oncogene regulated): Semilobar holoprosencephaly (ORPHA:220386, frequent); Midline interhemispheric variant of holoprosencephaly (ORPHA:93926, frequent); Lobar holoprosencephaly (ORPHA:93924, occasional); 1 more
- ARSL (arylsulfatase L): Brachytelephalangic chondrodysplasia punctata (ORPHA:79345, occasional)
- PLCH1 (phospholipase C eta 1): Alobar holoprosencephaly (ORPHA:93925, frequent)
- SIX3 (SIX homeobox 3): Semilobar holoprosencephaly (ORPHA:220386, frequent); Midline interhemispheric variant of holoprosencephaly (ORPHA:93926, frequent); Lobar holoprosencephaly (ORPHA:93924, occasional); 1 more
- PTCH1 (patched 1): Semilobar holoprosencephaly (ORPHA:220386, frequent); Midline interhemispheric variant of holoprosencephaly (ORPHA:93926, frequent); Lobar holoprosencephaly (ORPHA:93924, occasional); 1 more
- NR4A2 (nuclear receptor subfamily 4 group A member 2): Developmental delay-language impairment-dopa responsive dystonia-parkinsonism syndrome due to 2q24 microdeletion (ORPHA:1617, occasional)
- GAS1 (growth arrest specific 1): Semilobar holoprosencephaly (ORPHA:220386, frequent); Midline interhemispheric variant of holoprosencephaly (ORPHA:93926, frequent); Lobar holoprosencephaly (ORPHA:93924, occasional); 1 more
- MAGEL2 (MAGE family member L2): Prader-Willi syndrome due to paternal deletion of 15q11q13 type 2 (ORPHA:177904, occasional); Prader-Willi syndrome due to paternal deletion of 15q11q13 type 1 (ORPHA:177901, occasional); Prader-Willi syndrome due to maternal uniparental disomy of chromosome 15 (ORPHA:98754, occasional)
- TGIF1 (TGFB induced factor homeobox 1): Semilobar holoprosencephaly (ORPHA:220386, frequent); Midline interhemispheric variant of holoprosencephaly (ORPHA:93926, frequent); Lobar holoprosencephaly (ORPHA:93924, occasional); 1 more
- RPGRIP1L (RPGRIP1 like): Joubert syndrome 7 (OMIM:611560)
- PSAP (prosaposin): Krabbe disease due to saposin A deficiency (OMIM:611722, 1/1)
- BICD2 (BICD cargo adaptor 2): spinal muscular atrophy, lower extremity-predominant, 2b, prenatal onset, autosomal dominant (OMIM:618291, 1/2)
- WFS1 (wolframin ER transmembrane glycoprotein): Wolfram syndrome (ORPHA:3463, occasional)
- ATP1A3 (ATPase Na+/K+ transporting subunit alpha 3): developmental and epileptic encephalopathy 99 (OMIM:619606, 1/16)
- DISP1 (dispatched RND transporter family member 1): Semilobar holoprosencephaly (ORPHA:220386, frequent); Midline interhemispheric variant of holoprosencephaly (ORPHA:93926, frequent); Lobar holoprosencephaly (ORPHA:93924, occasional); 1 more
- GLI2 (GLI family zinc finger 2): Semilobar holoprosencephaly (ORPHA:220386, frequent); Midline interhemispheric variant of holoprosencephaly (ORPHA:93926, frequent); Lobar holoprosencephaly (ORPHA:93924, occasional); 1 more
- TSEN54 (tRNA splicing endonuclease subunit 54): Pontocerebellar hypoplasia type 4 (ORPHA:166063, frequent)
- UGGT1 (UDP-glucose glycoprotein glucosyltransferase 1): Congenital disorder of glycosylation, type IICC (OMIM:621381, 1/1)
- SYT1 (synaptotagmin 1): Infantile hypotonia-oculomotor anomalies-hyperkinetic movements-developmental delay syndrome (ORPHA:522077, occasional)
- FGF8 (fibroblast growth factor 8): Semilobar holoprosencephaly (ORPHA:220386, frequent); Midline interhemispheric variant of holoprosencephaly (ORPHA:93926, frequent); Lobar holoprosencephaly (ORPHA:93924, occasional); 1 more
- SNRPN (small nuclear ribonucleoprotein polypeptide N): Prader-Willi syndrome due to paternal deletion of 15q11q13 type 2 (ORPHA:177904, occasional); Prader-Willi syndrome due to paternal deletion of 15q11q13 type 1 (ORPHA:177901, occasional); Prader-Willi syndrome due to maternal uniparental disomy of chromosome 15 (ORPHA:98754, occasional)
- TBR1 (T-box brain transcription factor 1): Developmental delay-language impairment-dopa responsive dystonia-parkinsonism syndrome due to 2q24 microdeletion (ORPHA:1617, occasional)
- SMC1A (structural maintenance of chromosomes 1A): Semilobar holoprosencephaly (ORPHA:220386, frequent)
- OCA2 (OCA2 melanosomal transmembrane protein): Prader-Willi syndrome due to paternal deletion of 15q11q13 type 2 (ORPHA:177904, occasional); Prader-Willi syndrome due to paternal deletion of 15q11q13 type 1 (ORPHA:177901, occasional); Prader-Willi syndrome due to maternal uniparental disomy of chromosome 15 (ORPHA:98754, occasional)
- TTC19 (tetratricopeptide repeat domain 19): mitochondrial complex III deficiency nuclear type 2 (OMIM:615157, 1/4)
- FOXH1 (forkhead box H1): Semilobar holoprosencephaly (ORPHA:220386, frequent); Midline interhemispheric variant of holoprosencephaly (ORPHA:93926, frequent); Lobar holoprosencephaly (ORPHA:93924, occasional); 1 more
- MED16 (mediator complex subunit 16): Guillouet-Gordon syndrome (OMIM:621220, 1/1)
- TECPR2 (tectonin beta-propeller repeat containing 2): Hereditary sensory and autonomic neuropathy due to TECPR2 mutation (ORPHA:320385, occasional); hereditary spastic paraplegia 49 (OMIM:615031, 5/5)

Identifier: HP:0002871
Synonyms: Central apnoea
Parent terms: is a Apnea
